Organism: Homo sapiens
Source: Enrichr library DSigDB
Set type: genes related to a drug: targets, kinase assay hits, perturbation signatures and literature links
Resource: http://tanlab.ucdenver.edu/DSigDB/DSigDBv1.0/

Genes (35):
- SLC7A1 (solute carrier family 7 member 1)
- KPNB1 (karyopherin subunit beta 1)
- ABCB1 (ATP binding cassette subfamily B member 1)
- AR (androgen receptor)
- SLC18A1 (solute carrier family 18 member A1)
- RAN (RAN, member RAS oncogene family)
- KDM4A (lysine demethylase 4A)
- PRDX2 (peroxiredoxin 2)
- BAZ2B (bromodomain adjacent to zinc finger domain 2B)
- PLXNA3 (plexin A3)
- BBS9 (Bardet-Biedl syndrome 9)
- MPHOSPH8 (M-phase phosphoprotein 8)
- GCH1 (GTP cyclohydrolase 1)
- QSOX1 (quiescin sulfhydryl oxidase 1)
- GLS (glutaminase)
- NR1I2 (nuclear receptor subfamily 1 group I member 2)
- AHR (aryl hydrocarbon receptor)
- THPO (thrombopoietin)
- ATAD5 (ATPase family AAA domain containing 5)
- TDP1 (tyrosyl-DNA phosphodiesterase 1)
- KCNH2 (potassium voltage-gated channel subfamily H member 2)
- CDT1 (chromatin licensing and DNA replication factor 1)
- EHMT2 (euchromatic histone lysine methyltransferase 2)
- CASP3 (caspase 3)
- CBX1 (chromobox 1)
- ESR1 (estrogen receptor 1)
- PGRMC1 (progesterone receptor membrane component 1)
- SNUPN (snurportin 1)
- CYP19A1 (cytochrome P450 family 19 subfamily A member 1)
- MAPT (microtubule associated protein tau)
- PPT1 (palmitoyl-protein thioesterase 1)
- MAOB (monoamine oxidase B)
- HTR4 (5-hydroxytryptamine receptor 4)
- GMNN (geminin DNA replication inhibitor)
- NR3C1 (nuclear receptor subfamily 3 group C member 1)

Gene set: reserpine BOSS
